Organism: Xenopus laevis
Source: Gene Ontology annotations
Aspect: molecular function
Evidence codes: IEA electronic annotation

Genes annotated directly: enables, IEA (5):
ezh2.L, ezh1.L, ezh2.S, nsd3.L, ezh1.S

GO term: histone H3K27 methyltransferase activity
Catalysis of the reaction: S-adenosyl-L-methionine + histone H3 L-lysine (position 27) = S-adenosyl-L-homocysteine + histone H3 N6-methyl-L-lysine (position 27). This reaction is the addition of a methyl group to the lysine residue at position 27 of the histone H3 protein.
Identifier: GO:0046976
Synonyms: histone H3K27 methylase activity; histone lysine N-methyltransferase activity (H3-K27 specific); histone methylase activity (H3-K27 specific); histone methylase activity (H3-K56 specific); histone methyltransferase activity (H3-K27 specific); histone-H3K27 methyltransferase activity
Parent terms: is a protein-lysine N-methyltransferase activity; is a histone H3 methyltransferase activity
Child terms with annotated genes: histone H3K27 trimethyltransferase activity (4); histone H3K27 dimethyltransferase activity (1)
